# paracentral nucleus

Organism: Mus musculus
Source: Alliance of Genome Resources curated wild-type expression
Aspect: anatomical structure

Genes expressed here (4):
- Adam11 (a disintegrin and metallopeptidase domain 11): (TS28, RNA in situ) PMID:12088751
- Epha5 (Eph receptor A5): (TS28, knock-in reporter) PMID:19326470
- Prkcd (protein kinase C, delta): (TS28, RNA in situ) PMID:1477958
- Slc17a5 (solute carrier family 17 (anion/sugar transporter), member 5): (TS28, immunohistochemistry) PMID:16023578

Identifier: EMAPA:35658
Parent terms: is a brain nucleus; part of intralaminar thalamic group
